Organism: Homo sapiens
Source: DSigDB
Evidence: kinase inhibitor profiling, GSK panel

Targets (2):
- CDK3 (cyclin dependent kinase 3): 10.81% of control activity at 1uM
- CDK2 (cyclin dependent kinase 2): 14.2% of control activity at 0.1uM; 5.59% of control activity at 1uM

Compound: GW276655X
